Organism: Drosophila melanogaster
Source: Alliance of Genome Resources curated wild-type expression

Genes expressed here (13):
- ort (ora transientless): (adult stage, in situ reporter) PMID:18957224; (adult stage, in situ reporter) PMID:18632929; 1 more
- kirre (kin of irre): (pharate adult stage P15, in situ reporter) PMID:17350579; (adult stage, in situ reporter) PMID:17350579; 12 more
- bdl (borderless): (adult stage, immunohistochemistry) PMID:24174674
- DIP-gamma (Dpr-interacting protein gamma): (pharate adult stage P15, in situ reporter) PMID:26687361; (pharate adult stage P13, in situ reporter) PMID:26687361; 4 more
- stan (starry night): (pharate adult stage P9, immunohistochemistry) PMID:17350579; (pharate adult stage P8, immunohistochemistry) PMID:22794263
- Con (Connectin): (adult stage, immunohistochemistry) PMID:22137471
- dpr11 (defective proboscis extension response 11): (pharate adult stage P13, in situ reporter) PMID:26687361
- NetA (Netrin-A): (adult stage, in situ reporter) PMID:22794263
- rst (roughest): (pharate adult stage P9, immunohistochemistry) PMID:17350579
- ato (atonal): (pharate adult stage P8, in situ reporter) PMID:22794263
- fra (frazzled): (adult stage, immunohistochemistry) PMID:22794263; (pharate adult stage P8, immunohistochemistry) PMID:22794263
- DIP-beta (Dpr-interacting protein beta): (pharate adult stage P13, in situ reporter) PMID:26687361
- NetB (Netrin-B): (adult stage, immunohistochemistry) PMID:22794263; (adult stage, in situ reporter) PMID:22794263; 1 more

Structure: medulla layer M3
Third most lateral layer of the medulla. It is defined by the proximal border of the lamina monopolar neuron L2 arborization to that of the lamina neuron L3 terminal (Fischbach and Dittrich, 1989).
Identifier: FBbt:00003752
Synonyms: L3 layer; medulla layer 3; stratum M3
Parent terms: is a medulla layer; part of outer medulla
